# γδ1 T cell, Undefined

Organism: Mus musculus
Source: CellMarker 2.0
Tissue: Undefined
Condition: normal

Marker genes (2):
- Vγ1: experiment (PMID 31283095)
- Vγ4: experiment (PMID 31283095)

Papers: IL-7-dependent compositional changes within the γδ T cell pool in lymph nodes during ageing lead to an unbalanced anti-tumour response. EMBO reports 2019 (PMID 31283095)
